Organism: Mus musculus
Source: Mouse Genome Informatics, Mammalian Phenotype annotations of single-gene genotypes

Genes whose perturbation gives this phenotype (4):
- sho (shorthead): sho/sho PMID:13893329
- Sp8 (trans-acting transcription factor 8): Sp8<tm1Smb>/Sp8<tm1Smb> PMID:23872235
- Rogdi (rogdi homolog): Rogdi<tm1.2Ics>/Rogdi<tm1.2Ics> PMID:38172607
- Zic5 (zinc finger protein of the cerebellum 5): Zic5<tm1Jaru>/Zic5<tm1Jaru> PMID:15136147

Further genes annotated to more specific terms (25):
- Memo1 (mediator of cell motility 1)
- Schip1 (schwannomin interacting protein 1)
- Brd4 (bromodomain containing 4)
- Zeb1 (zinc finger E-box binding homeobox 1)
- Dlx5 (distal-less homeobox 5)
- Hras (Hras proto-oncogene, GTPase)
- Crkl (Crk like proto-oncogene, adaptor protein)
- Crebbp (CREB binding protein)
- Ift140 (intraflagellar transport 140)
- Br (brachyrrhine)
- Prickle1 (prickle planar cell polarity protein 1)
- Phex (phosphate regulating endopeptidase homolog, X-linked)
- Alx1 (ALX homeobox 1)
- Tcof1 (treacle ribosome biogenesis factor 1)
- Col2a1 (collagen, type II, alpha 1)
- Arid5b (AT-rich interaction domain 5B)
- Zic3 (zinc finger protein of the cerebellum 3)
- Dlg1 (discs large MAGUK scaffold protein 1)
- Gy (gyro deletion region)
- Tiparp (TCDD-inducible poly(ADP-ribose) polymerase)
- Fgf9 (fibroblast growth factor 9)
- Ptcra (pre T cell antigen receptor alpha)
- Satb2 (special AT-rich sequence binding protein 2)
- Wdr19 (WD repeat domain 19)
- Gas1 (growth arrest specific 1)

Phenotype: small premaxilla
reduced size of the anterior and interior portion of the maxilla
Identifier: MP:0004870
Parent terms: is a abnormal premaxilla morphology
Child terms with annotated genes: short premaxilla (16); premaxilla hypoplasia (10)
